Organism: Homo sapiens
Source: Orphanet rare diseases and associated genes

Associated genes (1):
- UPB1: disease-causing germline mutation(s), PMID:15385443

Disease: Beta-ureidopropionase deficiency
Beta-ureidopropionase deficiency is a very rare pyrimidine metabolism disorder described in fewer than 10 patients to date with an extremely wide clinical picture ranging from asymptomatic cases to neurological (epilepsy, autism) and developmental disorders (urogenital, colorectal).
Identifier: ORPHA:65287
Parent terms: is a Disorder of pyrimidine metabolism; is a Neurometabolic disease; is a Metabolic neurotransmission anomaly with epilepsy
